Gene set: metal ion homeostasis
Species: Homo sapiens
Database: Harmonizome dataset GO Biological Process Annotations 2015
Description: Any process involved in the maintenance of an internal steady state of metal ions within an organism or cell. (Gene Ontology, GO_0055065)
Link: http://amigo.geneontology.org/amigo/term/GO:0055065
Set type: biological process

Genes (436):
ABCB6 ABCB7 ABCG2 ABL1 ABL2 ACO1 ADCYAP1 ADM ADRA1A AGT AGTR1 AGTR2 ALAS2 ANK1 ANK2 ANK3 ANXA7 APLP2 APOE APP ARF1 ATOX1 ATP12A ATP13A4 ATP1A1
ATP1A2 ATP1A3 ATP1B1 ATP1B2 ATP1B3 ATP2A1 ATP2A2 ATP2B2 ATP2B4 ATP2C1 ATP6AP1 ATP6V0A1 ATP6V0A2 ATP6V0A4 ATP6V0B ATP6V0C ATP6V0D1 ATP6V0D2 ATP6V0E1 ATP6V0E2 ATP6V1A ATP6V1B1 ATP6V1B2 ATP6V1C1 ATP6V1C2
ATP6V1D ATP6V1E1 ATP6V1E2 ATP6V1F ATP6V1G1 ATP6V1G2 ATP6V1G3 ATP6V1H ATP7A ATP7B AVP AVPR1A AVPR1B B2M BAK1 BAX BCAP31 BCL2 BDH2 BDKRB1 BDKRB2 BMP6 BTBD9 C1QTNF1 C3AR1
C5 C5AR1 C7 CACNA1A CACNA1C CACNA1F CACNB4 CALB1 CALB2 CALCA CALCB CALR CAMK2D CASR CAV1 CAV3 CCDC22 CCDC47 CCKAR CCKBR CCL1 CCL11 CCL13 CCL14 CCL15
CCL19 CCL2 CCL21 CCL23 CCL28 CCL3 CCL5 CCL7 CCL8 CCR1 CCR10 CCR2 CCR3 CCR4 CCR5 CCR6 CCR7 CCR8 CCR9 CD24 CD38 CD40 CD52 CD55 CDH23
CHERP CHRM2 CHRNA10 CHRNA9 CIB2 CLDN16 CLN3 CNGB1 CNNM2 COMMD1 CP CRHR1 CSRP3 CUL5 CUTC CXCL12 CXCL13 CXCR2 CXCR3 CXCR4 CYBRD1 CYP11B2 CYP27B1 CYP4A11 CYP4F12
CYP4F2 CYSLTR1 DDIT3 DISC1 DLG4 DMPK DRD1 DRD2 DRD3 DRD4 DRD5 EDN1 EDN2 EDN3 EDNRA EDNRB EGFR ELANE EPAS1 EPB42 EPHX2 ERFE ERO1A ESR1 F2
F2R F2RL1 FAM20A FBXL5 FECH FGF2 FIS1 FKBP1A FKBP1B FLVCR1 FTH1 FTHL17 FTL FTMT FXN FXYD1 GALR1 GALR2 GCK GCM2 GDF2 GHRL GIPR GJA1 GLP1R
GNA13 GNA15 GNAT2 GNB1 GNG3 GPER1 GPR12 GPR3 GPR6 GRIK2 GRIN1 GRINA GRM1 GTF2I HAMP HCRT HEPH HERPUD1 HEXB HFE HIF1A HJV HMOX1 HMOX2 HPX
HRC HRH3 HRH4 HTR2A HTR2B HTR2C HTT HYAL2 IBTK IL2 IMMT INPP4B IREB2 ITGB1 ITPR1 ITPR3 JAK2 JPH1 JPH2 JPH3 JPH4 KCNA1 KCNA5 KCNH2 KCNJ10
KCNJ2 KCNK3 KCNMA1 KDR KEL KL KNG1 LCK LCN2 LPAR1 LPAR2 LPAR3 LRP6 LTF MC3R MCHR1 MCOLN1 MCU MCUB MCUR1 MELTF MICU1 MICU2 MT1X MT2A
MT3 MT4 MTF1 MTSS1 MYC NDFIP1 NEDD4L NEO1 NMB NMUR2 NOL3 NPFF NPTN NPY2R NUBP1 OPRL1 OXT OXTR P2RX7 P2RY1 P2RY4 PDE6A PDE6B PDGFRA PICALM
PIK3CB PIK3CG PKD1 PKD2 PKHD1 PLA2G6 PLCE1 PLCG2 PLN PML PRKACA PRKCA PRKCB PRKCE PRKN PRNP PROK2 PSEN1 PSEN2 PTGER3 PTH PTH1R PTK2B PTPRC PVALB
RAP1GDS1 RGN RHAG RIC3 RMDN3 RXFP3 RYR1 RYR2 RYR3 S100A14 S1PR1 S1PR3 S1PR4 SAA1 SCARA5 SCN7A SCNN1A SCNN1B SCNN1G SCO1 SCO2 SFXN1 SFXN2 SFXN3 SFXN4
SFXN5 SLC11A1 SLC11A2 SLC22A17 SLC24A2 SLC24A4 SLC25A27 SLC25A28 SLC25A37 SLC30A1 SLC30A4 SLC30A5 SLC30A8 SLC31A1 SLC31A2 SLC35G1 SLC39A13 SLC39A14 SLC39A4 SLC39A6 SLC40A1 SLC46A1 SLC7A8 SLC8A1 SLC8A3
SLC8B1 SLC9A1 SMDT1 SNCA SOD1 SOD2 STC1 STC2 STEAP1 STEAP2 STEAP3 STEAP4 STIM2 STOML2 SV2A SYPL2 TAC1 TACR1 TBXA2R TCIRG1 TESMIN TF TFAP2B TFR2 TFRC
TGFB1 TGM2 TMBIM6 TMC8 TMEM165 TMEM64 TMPRSS3 TMPRSS6 TMTC2 TNFSF11 TNNI3 TPCN2 TPT1 TRDN TRIM24 TRMT10A TRPC1 TRPC4 TRPC5 TRPC6 TRPC7 TRPM1 TRPM7 TRPM8 TRPV4
TRPV5 UPK3A UTS2 UTS2R VAPB VDR WFS1 XCL1 XCR1 XIAP XK
